Organism: Rattus norvegicus
Source: SMPDB, Enrichment Map gene sets
Note: members projected from human orthologs

Genes (18):
- Col1a1 (collagen type I alpha 1 chain)
- F10 (coagulation factor X)
- F12 (coagulation factor XII)
- F13a1 (coagulation factor XIII A1 chain)
- F13b (coagulation factor XIII B chain)
- F2 (coagulation factor II, thrombin)
- F3 (coagulation factor III, tissue factor)
- F7 (coagulation factor VII)
- F8 (coagulation factor VIII)
- F9 (coagulation factor IX)
- Fga (fibrinogen alpha chain)
- Fgb (fibrinogen beta chain)
- Fgg (fibrinogen gamma chain)
- Ggcx (gamma-glutamyl carboxylase)
- Klkb1 (kallikrein B1)
- Plat (plasminogen activator, tissue type)
- Plg (plasminogen)
- Vkorc1 (vitamin K epoxide reductase complex, subunit 1)

Pathway: Phenindione Action Pathway
Identifier: SMP0000655
